microRNA set: renin secretion into blood stream (GO:0002001)
Species: Homo sapiens
Database: miEAA, GO Annotations indirect mature

microRNAs (1):
hsa-miR-107
